Organism: Drosophila melanogaster
Source: Gene Ontology annotations
Aspect: biological process
Evidence codes: IBA biological aspect of ancestor; IDA direct assay; IMP mutant phenotype

Genes annotated directly (4):
- Cow (Carrier of Wingless): involved in, IMP PMID:25360738; IBA
- dally (division abnormally delayed): involved in, IMP (has input dpp) PMID:38265865
- peg (pegasus): involved in, IDA PMID:34580289
- sog (short gastrulation): involved in, IMP PMID:15797386

Further genes annotated to more specific terms (44):
Doa Tango9 Crag Ir48c Tango5 Rab2 Tango8 deltaCOP gammaCOP pst Syt1 Madm ksh eIF3m Atg6 Klp61F Bet3 Rab1 Rab9Fb garz Tpst Sec24CD Rab39 puc por
Use1 tbc Tango6 CG5021 Tango14 gry Tango1 Tango2 Ehbp1 wls dia Syx1A Sec23 Tango11 Rab10 Nha2 Tango4 Tango10 wbl

GO term: establishment of protein localization to extracellular region
The directed movement of a protein to a specific location within the extracellular region.
Identifier: GO:0035592
Synonyms: establishment of protein localisation in extracellular region; establishment of protein localization in extracellular region
Parent terms: is a establishment of protein localization
Child terms with annotated genes: protein secretion (44)
